GO term: premeiotic DNA replication
Species: Schizosaccharomyces pombe
Database: Gene Ontology annotations
Description: The replication of DNA that precedes meiotic cell division.
Identifier: GO:0006279
Synonyms: DNA replication involved in S phase involved in meiotic cell cycle; DNA replication involved in S-phase involved in meiotic cell cycle; meiotic cell cycle DNA replication; meiotic nuclear cell cycle DNA replication; nuclear cell cycle DNA replication involved in meiotic cell cycle
Parent terms: is a nuclear DNA replication; is a meiotic cell cycle process
Aspect: biological process
Evidence codes: IDA direct assay; IEA electronic annotation

Genes annotated directly (6):
- mcm4 (MCM DNA helicase complex subunit Mcm4): involved in, IDA PMID:10770926; IEA
- mcm2 (MCM DNA helicase complex subunit Mcm2): involved in, IDA PMID:10770926; IEA
- mcm5 (MCM DNA helicase complex subunit Mcm5): involved in, IDA PMID:10770926; IEA
- mcm7 (DNA replication licensing factor Mcm7): involved in, IDA PMID:10770926; IEA
- mcm6 (MCM DNA helicase complex subunit Mcm6): involved in, IDA PMID:10770926; IEA
- mcm3 (MCM DNA helicase complex subunit Mcm3): involved in, IDA PMID:10770926; IEA

Complexes and other annotated entities (1):
- MCM complex: involved in, IDA PMID:10770926
